abnormal development of left-right axis
Xenopus laevis, Xenbase phenotype annotations

An abnormal development of the left-right axis.

Identifier: XPO:0132943

Genes whose perturbation gives this phenotype (1):
- fto.L (FTO alpha-ketoglutarate dependent dioxygenase L homeolog): morpholino injection PMID:33761320
